Organism: Homo sapiens
Source: GenCC gene-disease validity submissions

Genes (1):
- BPGM (bisphosphoglycerate mutase): limited (autosomal recessive, Ambry Genetics); moderate (autosomal recessive, Genomics England PanelApp); strong (autosomal recessive, Labcorp Genetics (formerly Invitae)) PMID:1421379 PMID:15054810; moderate (autosomal dominant, PanelApp Australia) PMID:1421379 PMID:25015942; 1 more

Disease: hemolytic anemia due to diphosphoglycerate mutase deficiency
Identifier: MONDO:0009113
